Organism: Homo sapiens
Source: miEAA, TransmiR Transcription factors precursor

microRNAs (930):
hsa-let-7a-1, hsa-let-7a-2, hsa-let-7a-3, hsa-let-7a-5p, hsa-let-7b, hsa-let-7d, hsa-let-7e, hsa-let-7f-1, hsa-let-7f-2, hsa-let-7g, hsa-let-7i, hsa-mir-100, hsa-mir-101-2, hsa-mir-10392, hsa-mir-10393, hsa-mir-10394, hsa-mir-10395, hsa-mir-10396a, hsa-mir-10397, hsa-mir-10398, hsa-mir-10399, hsa-mir-103a-1, hsa-mir-103a-2, hsa-mir-10400, hsa-mir-10522,
hsa-mir-10525, hsa-mir-10526, hsa-mir-106a, hsa-mir-106b, hsa-mir-107, hsa-mir-1178, hsa-mir-1180, hsa-mir-1181, hsa-mir-1183, hsa-mir-1184-1, hsa-mir-1184-2, hsa-mir-1184-3, hsa-mir-1199, hsa-mir-1204, hsa-mir-1205, hsa-mir-1206, hsa-mir-1207, hsa-mir-12114, hsa-mir-12115, hsa-mir-12118, hsa-mir-12119, hsa-mir-12121, hsa-mir-12122, hsa-mir-12124, hsa-mir-12127,
hsa-mir-12130, hsa-mir-12132, hsa-mir-12133, hsa-mir-12135, hsa-mir-12136, hsa-mir-1224, hsa-mir-1225, hsa-mir-1226, hsa-mir-1227, hsa-mir-1229, hsa-mir-1231, hsa-mir-1233-1, hsa-mir-1233-2, hsa-mir-1234, hsa-mir-1236, hsa-mir-1237, hsa-mir-1238, hsa-mir-1243, hsa-mir-1244-1, hsa-mir-1248, hsa-mir-1252, hsa-mir-1253, hsa-mir-1255a, hsa-mir-1255b-2, hsa-mir-1256,
hsa-mir-1258, hsa-mir-125a, hsa-mir-125b-1, hsa-mir-125b-2, hsa-mir-1262, hsa-mir-1266, hsa-mir-1268b, hsa-mir-1270, hsa-mir-1271, hsa-mir-1272, hsa-mir-1273c, hsa-mir-1276, hsa-mir-1277, hsa-mir-1278, hsa-mir-128-1, hsa-mir-1281, hsa-mir-1284, hsa-mir-1285-1, hsa-mir-1286, hsa-mir-1287, hsa-mir-1288, hsa-mir-1289-1, hsa-mir-129-2, hsa-mir-1290, hsa-mir-1291,
hsa-mir-1292, hsa-mir-1293, hsa-mir-1296, hsa-mir-1302-10, hsa-mir-1302-2, hsa-mir-1302-4, hsa-mir-1304, hsa-mir-1306, hsa-mir-1307, hsa-mir-130a, hsa-mir-130b, hsa-mir-1322, hsa-mir-1343, hsa-mir-137, hsa-mir-139, hsa-mir-140, hsa-mir-141, hsa-mir-1469, hsa-mir-146b, hsa-mir-148a, hsa-mir-148b, hsa-mir-149, hsa-mir-151a, hsa-mir-1537, hsa-mir-1538,
hsa-mir-1539, hsa-mir-155, hsa-mir-15a, hsa-mir-15b, hsa-mir-16-1, hsa-mir-16-2, hsa-mir-17, hsa-mir-181a-1, hsa-mir-181a-2, hsa-mir-181b-1, hsa-mir-181b-2, hsa-mir-181c, hsa-mir-181d, hsa-mir-1825, hsa-mir-183, hsa-mir-184, hsa-mir-1843, hsa-mir-185, hsa-mir-186, hsa-mir-188, hsa-mir-18a, hsa-mir-18b, hsa-mir-1908, hsa-mir-191, hsa-mir-1910,
hsa-mir-1913, hsa-mir-1914, hsa-mir-193a, hsa-mir-193b, hsa-mir-195, hsa-mir-196a-1, hsa-mir-196a-2, hsa-mir-196b, hsa-mir-1976, hsa-mir-19a, hsa-mir-19b-1, hsa-mir-19b-2, hsa-mir-200c, hsa-mir-202, hsa-mir-203a, hsa-mir-203b, hsa-mir-20a, hsa-mir-20b, hsa-mir-21, hsa-mir-210, hsa-mir-2110, hsa-mir-2115, hsa-mir-2116, hsa-mir-218-1, hsa-mir-219a-1,
hsa-mir-22, hsa-mir-223, hsa-mir-224, hsa-mir-2276, hsa-mir-2277, hsa-mir-2278, hsa-mir-2355, hsa-mir-23a, hsa-mir-23b, hsa-mir-24-1, hsa-mir-24-2, hsa-mir-2467, hsa-mir-25, hsa-mir-2682, hsa-mir-26a-1, hsa-mir-26b, hsa-mir-27a, hsa-mir-27b, hsa-mir-28, hsa-mir-2861, hsa-mir-2909, hsa-mir-29a, hsa-mir-29b-2, hsa-mir-29c, hsa-mir-301a,
hsa-mir-301b, hsa-mir-3064, hsa-mir-30a, hsa-mir-30b, hsa-mir-30c-1, hsa-mir-30d, hsa-mir-30e, hsa-mir-31, hsa-mir-3115, hsa-mir-3116-1, hsa-mir-3120, hsa-mir-3121, hsa-mir-3122, hsa-mir-3124, hsa-mir-3126, hsa-mir-3127, hsa-mir-3128, hsa-mir-3130-2, hsa-mir-3133, hsa-mir-3134, hsa-mir-3136, hsa-mir-3137, hsa-mir-3138, hsa-mir-3139, hsa-mir-3140,
hsa-mir-3143, hsa-mir-3145, hsa-mir-3146, hsa-mir-3150a, hsa-mir-3153, hsa-mir-3155a, hsa-mir-3157, hsa-mir-3158-1, hsa-mir-3159, hsa-mir-3160-1, hsa-mir-3161, hsa-mir-3162, hsa-mir-3163, hsa-mir-3164, hsa-mir-3165, hsa-mir-3166, hsa-mir-3173, hsa-mir-3174, hsa-mir-3175, hsa-mir-3176, hsa-mir-3177, hsa-mir-3178, hsa-mir-3180-1, hsa-mir-3180-2, hsa-mir-3180-3,
hsa-mir-3180-4, hsa-mir-3180-5, hsa-mir-3181, hsa-mir-3183, hsa-mir-3184, hsa-mir-3188, hsa-mir-3190, hsa-mir-3191, hsa-mir-3192, hsa-mir-3193, hsa-mir-3194, hsa-mir-3197, hsa-mir-3198-1, hsa-mir-3198-2, hsa-mir-3199-2, hsa-mir-32, hsa-mir-3200, hsa-mir-3202-1, hsa-mir-320a, hsa-mir-320b-2, hsa-mir-324, hsa-mir-326, hsa-mir-330, hsa-mir-339, hsa-mir-33a,
hsa-mir-33b, hsa-mir-340, hsa-mir-342, hsa-mir-345, hsa-mir-34c, hsa-mir-3605, hsa-mir-361, hsa-mir-3610, hsa-mir-3611, hsa-mir-3613, hsa-mir-3614, hsa-mir-3615, hsa-mir-3618, hsa-mir-3619, hsa-mir-362, hsa-mir-3620, hsa-mir-3621, hsa-mir-363, hsa-mir-3648-2, hsa-mir-3649, hsa-mir-3650, hsa-mir-3651, hsa-mir-3652, hsa-mir-3654, hsa-mir-3655,
hsa-mir-3657, hsa-mir-3658, hsa-mir-365a, hsa-mir-3660, hsa-mir-3661, hsa-mir-3662, hsa-mir-3665, hsa-mir-3666, hsa-mir-3675, hsa-mir-3677, hsa-mir-3678, hsa-mir-3679, hsa-mir-3680-2, hsa-mir-3684, hsa-mir-3688-2, hsa-mir-3691, hsa-mir-3692, hsa-mir-3714, hsa-mir-374b, hsa-mir-374c, hsa-mir-375, hsa-mir-378a, hsa-mir-378d-2, hsa-mir-378j, hsa-mir-3909,
hsa-mir-3912, hsa-mir-3913-1, hsa-mir-3913-2, hsa-mir-3917, hsa-mir-3922, hsa-mir-3926-1, hsa-mir-3928, hsa-mir-3935, hsa-mir-3936, hsa-mir-3939, hsa-mir-3940, hsa-mir-3941, hsa-mir-3942, hsa-mir-3944, hsa-mir-3960, hsa-mir-3973, hsa-mir-421, hsa-mir-423, hsa-mir-424, hsa-mir-425, hsa-mir-4257, hsa-mir-4258, hsa-mir-4259, hsa-mir-4260, hsa-mir-4263,
hsa-mir-4285, hsa-mir-429, hsa-mir-4292, hsa-mir-4295, hsa-mir-4296, hsa-mir-4306, hsa-mir-4308, hsa-mir-4310, hsa-mir-4315-1, hsa-mir-4315-2, hsa-mir-4325, hsa-mir-4326, hsa-mir-4422, hsa-mir-4427, hsa-mir-4434, hsa-mir-4435-2, hsa-mir-4438, hsa-mir-4439, hsa-mir-4440, hsa-mir-4441, hsa-mir-4442, hsa-mir-4444-1, hsa-mir-4448, hsa-mir-4449, hsa-mir-4451,
hsa-mir-4453, hsa-mir-4458, hsa-mir-4466, hsa-mir-4467, hsa-mir-4470, hsa-mir-4472-2, hsa-mir-4473, hsa-mir-4474, hsa-mir-4476, hsa-mir-4477b, hsa-mir-4479, hsa-mir-4482, hsa-mir-4485, hsa-mir-4488, hsa-mir-4489, hsa-mir-4492, hsa-mir-4496, hsa-mir-4498, hsa-mir-4499, hsa-mir-449a, hsa-mir-449b, hsa-mir-449c, hsa-mir-4503, hsa-mir-4504, hsa-mir-4506,
hsa-mir-4508, hsa-mir-4511, hsa-mir-4512, hsa-mir-4513, hsa-mir-4514, hsa-mir-4515, hsa-mir-4517, hsa-mir-4519, hsa-mir-452, hsa-mir-4520-2, hsa-mir-4521, hsa-mir-4522, hsa-mir-4523, hsa-mir-4530, hsa-mir-4534, hsa-mir-454, hsa-mir-4540, hsa-mir-4633, hsa-mir-4634, hsa-mir-4637, hsa-mir-4638, hsa-mir-4639, hsa-mir-4640, hsa-mir-4642, hsa-mir-4644,
hsa-mir-4645, hsa-mir-4646, hsa-mir-4647, hsa-mir-4648, hsa-mir-4653, hsa-mir-4654, hsa-mir-4655, hsa-mir-4657, hsa-mir-4658, hsa-mir-4659a, hsa-mir-4660, hsa-mir-4664, hsa-mir-4666a, hsa-mir-4667, hsa-mir-4668, hsa-mir-4669, hsa-mir-4671, hsa-mir-4673, hsa-mir-4674, hsa-mir-4676, hsa-mir-4677, hsa-mir-4680, hsa-mir-4681, hsa-mir-4683, hsa-mir-4685,
hsa-mir-4687, hsa-mir-4688, hsa-mir-4690, hsa-mir-4691, hsa-mir-4695, hsa-mir-4698, hsa-mir-4699, hsa-mir-4701, hsa-mir-4706, hsa-mir-4707, hsa-mir-4709, hsa-mir-4710, hsa-mir-4712, hsa-mir-4714, hsa-mir-4716, hsa-mir-4721, hsa-mir-4722, hsa-mir-4723, hsa-mir-4726, hsa-mir-4727, hsa-mir-4728, hsa-mir-4729, hsa-mir-4730, hsa-mir-4731, hsa-mir-4733,
hsa-mir-4734, hsa-mir-4738, hsa-mir-4741, hsa-mir-4742, hsa-mir-4744, hsa-mir-4745, hsa-mir-4747, hsa-mir-4748, hsa-mir-4749, hsa-mir-4750, hsa-mir-4751, hsa-mir-4753, hsa-mir-4754, hsa-mir-4755, hsa-mir-4756, hsa-mir-4757, hsa-mir-4758, hsa-mir-4761, hsa-mir-4762, hsa-mir-4763, hsa-mir-4765, hsa-mir-4766, hsa-mir-4767, hsa-mir-4769, hsa-mir-4771-2,
hsa-mir-4774, hsa-mir-4775, hsa-mir-4777, hsa-mir-4779, hsa-mir-4781, hsa-mir-4782, hsa-mir-4783, hsa-mir-4784, hsa-mir-4785, hsa-mir-4786, hsa-mir-4787, hsa-mir-4793, hsa-mir-4794, hsa-mir-4795, hsa-mir-4796, hsa-mir-4797, hsa-mir-4799, hsa-mir-4802, hsa-mir-4804, hsa-mir-484, hsa-mir-486-1, hsa-mir-489, hsa-mir-491, hsa-mir-497, hsa-mir-4999,
hsa-mir-499a, hsa-mir-5000, hsa-mir-5001, hsa-mir-5003, hsa-mir-5004, hsa-mir-5008, hsa-mir-5009, hsa-mir-500a, hsa-mir-500b, hsa-mir-501, hsa-mir-5010, hsa-mir-502, hsa-mir-503, hsa-mir-5047, hsa-mir-505, hsa-mir-5087, hsa-mir-5088, hsa-mir-5090, hsa-mir-5091, hsa-mir-5093, hsa-mir-5094, hsa-mir-5188, hsa-mir-5189, hsa-mir-5191, hsa-mir-5194,
hsa-mir-519d, hsa-mir-532, hsa-mir-544b, hsa-mir-548a-3, hsa-mir-548aa-2, hsa-mir-548ac, hsa-mir-548al, hsa-mir-548am, hsa-mir-548aq, hsa-mir-548ar, hsa-mir-548at, hsa-mir-548au, hsa-mir-548aw, hsa-mir-548b, hsa-mir-548bb, hsa-mir-548c, hsa-mir-548d-1, hsa-mir-548e, hsa-mir-548f-1, hsa-mir-548f-2, hsa-mir-548l, hsa-mir-548n, hsa-mir-548o-2, hsa-mir-548p, hsa-mir-548s,
hsa-mir-548u, hsa-mir-548v, hsa-mir-550a-1, hsa-mir-550a-2, hsa-mir-550a-3, hsa-mir-551b, hsa-mir-553, hsa-mir-554, hsa-mir-555, hsa-mir-556, hsa-mir-5572, hsa-mir-558, hsa-mir-5581, hsa-mir-5582, hsa-mir-5585, hsa-mir-5587, hsa-mir-5588, hsa-mir-559, hsa-mir-561, hsa-mir-562, hsa-mir-564, hsa-mir-567, hsa-mir-568, hsa-mir-5682, hsa-mir-5684,
hsa-mir-5687, hsa-mir-569, hsa-mir-5690, hsa-mir-5692c-2, hsa-mir-5695, hsa-mir-5696, hsa-mir-5697, hsa-mir-5700, hsa-mir-5702, hsa-mir-5704, hsa-mir-5706, hsa-mir-571, hsa-mir-574, hsa-mir-575, hsa-mir-576, hsa-mir-577, hsa-mir-578, hsa-mir-5787, hsa-mir-579, hsa-mir-580, hsa-mir-581, hsa-mir-583, hsa-mir-584, hsa-mir-586, hsa-mir-588,
hsa-mir-589, hsa-mir-590, hsa-mir-591, hsa-mir-592, hsa-mir-593, hsa-mir-597, hsa-mir-598, hsa-mir-600, hsa-mir-601, hsa-mir-604, hsa-mir-606, hsa-mir-607, hsa-mir-6070, hsa-mir-6075, hsa-mir-6077, hsa-mir-6079, hsa-mir-6081, hsa-mir-6089-1, hsa-mir-6089-2, hsa-mir-609, hsa-mir-6090, hsa-mir-611, hsa-mir-612, hsa-mir-6124, hsa-mir-6125,
hsa-mir-613, hsa-mir-6132, hsa-mir-6133, hsa-mir-614, hsa-mir-616, hsa-mir-618, hsa-mir-619, hsa-mir-620, hsa-mir-621, hsa-mir-623, hsa-mir-624, hsa-mir-625, hsa-mir-626, hsa-mir-627, hsa-mir-628, hsa-mir-629, hsa-mir-632, hsa-mir-634, hsa-mir-635, hsa-mir-636, hsa-mir-637, hsa-mir-638, hsa-mir-639, hsa-mir-640, hsa-mir-641,
hsa-mir-643, hsa-mir-644a, hsa-mir-647, hsa-mir-648, hsa-mir-6501, hsa-mir-6504, hsa-mir-6505, hsa-mir-6506, hsa-mir-6508, hsa-mir-6509, hsa-mir-6511a-1, hsa-mir-6511b-1, hsa-mir-6512, hsa-mir-6514, hsa-mir-6515, hsa-mir-6516, hsa-mir-6529, hsa-mir-653, hsa-mir-658, hsa-mir-659, hsa-mir-660, hsa-mir-661, hsa-mir-664a, hsa-mir-664b, hsa-mir-671,
hsa-mir-6716, hsa-mir-6717, hsa-mir-6719, hsa-mir-6720, hsa-mir-6721, hsa-mir-6726, hsa-mir-6728, hsa-mir-6729, hsa-mir-6731, hsa-mir-6732, hsa-mir-6733, hsa-mir-6734, hsa-mir-6735, hsa-mir-6736, hsa-mir-6737, hsa-mir-6738, hsa-mir-6739, hsa-mir-6740, hsa-mir-6741, hsa-mir-6742, hsa-mir-6743, hsa-mir-6745, hsa-mir-6746, hsa-mir-6747, hsa-mir-6748,
hsa-mir-6749, hsa-mir-6750, hsa-mir-6751, hsa-mir-6752, hsa-mir-6753, hsa-mir-6754, hsa-mir-6755, hsa-mir-6756, hsa-mir-6757, hsa-mir-6758, hsa-mir-6759, hsa-mir-6762, hsa-mir-6763, hsa-mir-6764, hsa-mir-6766, hsa-mir-6767, hsa-mir-6768, hsa-mir-6769a, hsa-mir-6769b, hsa-mir-6770-1, hsa-mir-6770-3, hsa-mir-6771, hsa-mir-6772, hsa-mir-6773, hsa-mir-6774,
hsa-mir-6775, hsa-mir-6776, hsa-mir-6777, hsa-mir-6778, hsa-mir-6779, hsa-mir-6780a, hsa-mir-6780b, hsa-mir-6781, hsa-mir-6782, hsa-mir-6783, hsa-mir-6784, hsa-mir-6785, hsa-mir-6786, hsa-mir-6787, hsa-mir-6789, hsa-mir-6790, hsa-mir-6793, hsa-mir-6794, hsa-mir-6796, hsa-mir-6797, hsa-mir-6798, hsa-mir-6799, hsa-mir-6800, hsa-mir-6801, hsa-mir-6802,
hsa-mir-6803, hsa-mir-6804, hsa-mir-6805, hsa-mir-6806, hsa-mir-6807, hsa-mir-6808, hsa-mir-6810, hsa-mir-6811, hsa-mir-6812, hsa-mir-6813, hsa-mir-6816, hsa-mir-6817, hsa-mir-6819, hsa-mir-6820, hsa-mir-6821, hsa-mir-6822, hsa-mir-6823, hsa-mir-6824, hsa-mir-6825, hsa-mir-6826, hsa-mir-6827, hsa-mir-6829, hsa-mir-6830, hsa-mir-6831, hsa-mir-6832,
hsa-mir-6833, hsa-mir-6834, hsa-mir-6835, hsa-mir-6836, hsa-mir-6837, hsa-mir-6838, hsa-mir-6839, hsa-mir-6840, hsa-mir-6842, hsa-mir-6843, hsa-mir-6844, hsa-mir-6845, hsa-mir-6847, hsa-mir-6848, hsa-mir-6849, hsa-mir-6850, hsa-mir-6851, hsa-mir-6852, hsa-mir-6853, hsa-mir-6854, hsa-mir-6855, hsa-mir-6856, hsa-mir-6857, hsa-mir-6859-1, hsa-mir-6859-3,
hsa-mir-6861, hsa-mir-6862-1, hsa-mir-6862-2, hsa-mir-6864, hsa-mir-6865, hsa-mir-6866, hsa-mir-6868, hsa-mir-6869, hsa-mir-6870, hsa-mir-6871, hsa-mir-6873, hsa-mir-6874, hsa-mir-6875, hsa-mir-6876, hsa-mir-6877, hsa-mir-6878, hsa-mir-6879, hsa-mir-6880, hsa-mir-6882, hsa-mir-6883, hsa-mir-6884, hsa-mir-6885, hsa-mir-6886, hsa-mir-6888, hsa-mir-6889,
hsa-mir-6890, hsa-mir-6893, hsa-mir-6894, hsa-mir-6895, hsa-mir-7-1, hsa-mir-7106, hsa-mir-7107, hsa-mir-7108, hsa-mir-7109, hsa-mir-7110, hsa-mir-7111, hsa-mir-7112, hsa-mir-7113, hsa-mir-7150, hsa-mir-7155, hsa-mir-7157, hsa-mir-7161, hsa-mir-718, hsa-mir-760, hsa-mir-761, hsa-mir-762, hsa-mir-765, hsa-mir-769, hsa-mir-7703, hsa-mir-7705,
hsa-mir-7706, hsa-mir-7843, hsa-mir-7844, hsa-mir-7845, hsa-mir-7850, hsa-mir-7851, hsa-mir-7853, hsa-mir-7854, hsa-mir-7855, hsa-mir-7856, hsa-mir-7973-2, hsa-mir-7974, hsa-mir-7976, hsa-mir-8055, hsa-mir-8057, hsa-mir-8063, hsa-mir-8064, hsa-mir-8066, hsa-mir-8072, hsa-mir-8073, hsa-mir-8075, hsa-mir-8077, hsa-mir-8082, hsa-mir-8085, hsa-mir-873,
hsa-mir-876, hsa-mir-877, hsa-mir-9-2, hsa-mir-922, hsa-mir-92a-1, hsa-mir-92a-2, hsa-mir-92b, hsa-mir-93, hsa-mir-933, hsa-mir-935, hsa-mir-937, hsa-mir-938, hsa-mir-939, hsa-mir-940, hsa-mir-941-1, hsa-mir-941-2, hsa-mir-941-3, hsa-mir-941-4, hsa-mir-941-5, hsa-mir-942, hsa-mir-943, hsa-mir-95, hsa-mir-96, hsa-mir-9718, hsa-mir-98,
hsa-mir-9851, hsa-mir-9898, hsa-mir-9899, hsa-mir-9986, hsa-mir-99b

microRNA set: E2F1
